Organism: Homo sapiens
Source: miEAA, NPInter precursor

microRNAs (1):
- hsa-mir-29c

microRNA set: NONHSAG009993
